Gene set: Deficiency Of Mevalonate Kinase
Species: Homo sapiens
Database: Harmonizome dataset DisGeNET Gene-Disease Associations
Link: https://www.disgenet.org/browser/0/1/0/C0342731
Set type: disease
Association: gene-disease associations curated from genetic association studies
Measurement: genetic association by data aggregation from genome-wide association and other genetic association studies

Genes (20):
- ADA2 (adenosine deaminase 2)
- FDFT1 (farnesyl-diphosphate farnesyltransferase 1)
- GRID2 (glutamate ionotropic receptor delta type subunit 2)
- HMGCR (3-hydroxy-3-methylglutaryl-CoA reductase)
- IFNG (interferon gamma)
- IL1A (interleukin 1 alpha)
- IL1B (interleukin 1 beta)
- MEFV (MEFV innate immunity regulator, pyrin)
- MMAB (metabolism of cobalamin associated B)
- MVK (mevalonate kinase)
- NLRC4 (NLR family CARD domain containing 4)
- NLRP3 (NLR family pyrin domain containing 3)
- PMVK (phosphomevalonate kinase)
- PSTPIP1 (proline-serine-threonine phosphatase interacting protein 1)
- RAC1 (Rac family small GTPase 1)
- RHOA (ras homolog family member A)
- SAA1 (serum amyloid A1)
- SEC23B (SEC23 homolog B, COPII component)
- TNF (tumor necrosis factor)
- TNFRSF1A (TNF receptor superfamily member 1A)
